# DPB2

Organism: Saccharomyces cerevisiae
Source: YeastEnrichr library PPI Hubs BioGRID 2018
Set type: interaction partners of the named gene

Genes (56):
- CBS1 (Cbs1p)
- CCR4 (CCR4-NOT core exoribonuclease subunit CCR4)
- CDC28 (cyclin-dependent serine/threonine-protein kinase CDC28)
- CDC45 (DNA replication initiation factor CDC45)
- CTF18 (Ctf18p)
- CTF4 (chromatin-binding protein CTF4)
- CTF8 (Ctf8p)
- DED1 (DEAD-box ATP-dependent RNA helicase DED1)
- DHH1 (DExD/H-box ATP-dependent RNA helicase DHH1)
- DOA1 (Doa1p)
- DPB11 (protein kinase activating protein DPB11)
- DPB2 (DNA polymerase epsilon noncatalytic subunit)
- DPB3 (DNA polymerase epsilon noncatalytic subunit)
- DPB4 (DNA polymerase epsilon noncatalytic subunit)
- HCA4 (RNA-dependent ATPase HCA4)
- HMO1 (Hmo1p)
- HOG1 (mitogen-activated protein kinase HOG1)
- HTB2 (histone H2B)
- IMD3 (IMP dehydrogenase IMD3)
- ISW1 (chromatin-remodeling ATPase ISW1)
- LEU1 (3-isopropylmalate dehydratase LEU1)
- LSM12 (Lsm12p)
- MBA1 (Mba1p)
- MCM5 (MCM DNA helicase complex subunit MCM5)
- MMS22 (Mms22p)
- MRC1 (chromatin-modulating protein MRC1)
- NOG1 (putative GTPase NOG1)
- NOP12 (rRNA-processing protein NOP12)
- NOP53 (Nop53p)
- NUG1 (RNA-binding GTPase NUG1)
- ORC1 (origin recognition complex subunit 1)
- ORC4 (origin recognition complex subunit 4)
- PAB1 (polyadenylate-binding protein)
- PBP4 (Pbp4p)
- POL2 (DNA polymerase epsilon catalytic subunit)
- PRT1 (translation initiation factor eIF3 core subunit b)
- PSF1 (DNA replication protein PSF1)
- PSF2 (DNA replication protein PSF2)
- PSF3 (DNA replication protein PSF3)
- RFA1 (replication factor A subunit protein RFA1)
- RPN4 (stress-regulated transcription factor RPN4)
- RPS4A (40S ribosomal protein eS4 RPS4A)
- RPS6A (40S ribosomal protein eS6 RPS6A)
- RRP12 (mRNA-binding protein RRP12)
- SIZ1 (SUMO ligase SIZ1)
- SLD2 (Sld2p)
- SLD5 (DNA replication protein SLD5)
- SSB2 (Hsp70 family ATPase SSB2)
- STE50 (Ste50p)
- STM1 (Stm1p)
- TIF4632 (translation initiation factor eIF4G)
- TMA46 (translation machinery-associated protein TMA46)
- TRF5 (non-canonical poly(A) polymerase TRF5)
- UTP22 (rRNA-processing protein UTP22)
- YGR126W (uncharacterized protein)
- YKU80 (ATP-dependent DNA helicase YKU80)
